Phenotype: extra and ectopic cell
Species: Caenorhabditis elegans
Database: WormBase phenotype annotations
Description: Animals have one or more extra cells of a particular type, which are present in places they are normally not found, when compared to the number and location of these cells in control animals.
Identifier: WBPhenotype:0001303
Parent terms: is a cell number increased; is a ectopic cell
Child terms with annotated genes: extra and ectopic neuron (4)

Genes whose perturbation gives this phenotype (6):
- R10E11.13 (ncRNA): (RNAi) WBPaper00003050
- lin-41 (Protein lin-41): (RNAi) WBPaper00031252
- cnk-1 (Connector enhancer of kinase suppressor of ras): (RNAi) WBPaper00026726
- pop-1 (Protein pop-1): (RNAi) WBPaper00003331
- cbp-1 (Protein cbp-1): (RNAi) WBPaper00003050; (RNAi) WBPaper00005101
- ref-1 (Regulator of fusion ref-1): (RNAi) WBPaper00004710

Further genes annotated to more specific terms (3):
mom-5, grp-1, cnt-2
